Organism: Canis lupus familiaris
Source: Gene Ontology annotations
Aspect: biological process
Evidence codes: IEA electronic annotation

Genes annotated directly (1):
- LBP (lipopolysaccharide binding protein): involved in, IEA

GO term: positive regulation of respiratory burst involved in inflammatory response
Any process that increases the rate, frequency or extent of a phase of elevated metabolic activity, during which oxygen consumption increases made as a defense response ; this leads to the production, by an NADH dependent system, of hydrogen peroxide (H2O2), superoxide anions and hydroxyl radicals.
Identifier: GO:0060265
Parent terms: is a positive regulation of immune effector process; is a positive regulation of innate immune response; is a positive regulation of inflammatory response; is a positive regulation of multicellular organismal process; is a regulation of respiratory burst involved in inflammatory response; is a positive regulation of respiratory burst
Regulates: positively regulates respiratory burst involved in inflammatory response
